detection of symbiotic fungus
Candida albicans SC5314, Gene Ontology annotations

The series of events in which a stimulus from a symbiotic fungus, a fungus living in close physical association with another organism, is received and converted into a molecular signal.

Identifier: GO:0009603
Synonyms: detection of symbiotic fungi
Parent terms: is a detection of symbiont; is a response to symbiotic fungus; is a detection of fungus
Aspect: biological process
Evidence codes: IMP mutant phenotype

Genes annotated directly (4):
- ALS3 (adhesin ALS3): acts upstream of or within, IMP PMID:38724513
- SMF12 (divalent metal ion transporter): acts upstream of or within, IMP PMID:41059713
- SMF11: acts upstream of or within, IMP PMID:41059713
- ALS6 (Als6p): acts upstream of or within, IMP PMID:41120328
